Organism: Homo sapiens
Source: Enrichr library Rare Diseases AutoRIF ARCHS4 Predictions
Set type: genes associated with a disease
Resource: https://amp.pharm.mssm.edu/geneshot/

Genes (200):
ABL1, ACAP3, ACIN1, ACTN1, ACTN4, ADGRA2, AKT1, ANAPC2, ANKRD52, AP3D1, APP, ARFGAP1, ARHGAP35, ARHGEF11, ARHGEF17, ASXL1, ATN1, ATP2A2, ATRN, ATXN2L, ATXN7L3, BAG6, BCAR1, BCL9L, BLTP2,
BTBD2, CARM1, CAVIN1, CCAR2, CDC42BPB, CDC42EP1, CENPB, CEP170B, CHPF, CHPF2, CIC, CLUH, CNOT12, COL16A1, COL18A1, CSRP1, CTIF, DAB2IP, DAG1, DAPK3, DCTN1, DVL1, DVL3, DYNC1H1, EEF2,
EIF4G1, ERF, EVC, FAM168B, FBXL19, FKBP10, FLNA, GALNT2, GANAB, GBF1, GCN1, GNB1, GPC1, GPR107, GTF3C1, HCFC1, HDLBP, HNRNPL, HNRNPUL1, HTT, HUWE1, ILF3, INCENP, INF2, INPPL1,
INTS1, IRS1, KANK2, KDM5C, KHSRP, KIF1C, KIRREL1, LAMB2, LAMC1, LASP1, LMNA, LMNB2, LRP1, LRP5, LTBP3, LZTS2, MAP4, MEGF8, MGAT4B, MICAL3, MINK1, MLLT1, MOGS, MPRIP, MRC2,
MTA1, MTCL2, MTSS2, MYH9, MYO1C, NACC1, NACC2, NCOR2, NDST1, NEURL4, NFE2L1, NFIC, NIBAN2, NLGN2, NOMO1, NOP9, NUMA1, PCNX3, PHRF1, PIEZO1, PIP5K1C, PKD1P1, PLCG1, PLXNA1, PLXNB2,
POFUT2, POLR2A, POM121, PPP1R12C, PRKCSH, PRPF8, PRR12, PRRC2A, PRRC2B, PTBP1, PTK7, PTMS, PTPA, PTPN23, RAB11FIP5, RAD23B, RAI1, RANGAP1, REXO1, RP11-1212A22.1, RP11-958N24.1, RPTOR, RRBP1, RUSF1, SAMD4B,
SBF1, SCAF1, SCARF2, SCRIB, SEC16A, SEC61A1, SELENON, SEPTIN9, SERPINH1, SH3BP4, SH3PXD2A, SIN3B, SKI, SLC12A4, SLC39A7, SLC4A2, SMG5, SMTN, SNRNP70, SNX33, SPTAN1, SPTBN1, SRCAP, SREBF2, SRRM2,
STRN4, SUPT6H, SYDE1, SYMPK, TAOK2, TBC1D9B, TEAD1, TIMP2, TMEM184B, TMEM63B, TNPO2, TNRC18, TPM4, TRAM2, TRIM28, TRIO, TRRAP, TSPAN9, TTYH3, U2AF2, UBR4, UBTF, UPF1, USP5, ZC3H7B

Gene set: Tracheobronchomalacia
